# UUCUGCC

Organism: Homo sapiens
Source: miEAA, miRBase Seed family mature

microRNAs (1):
- hsa-miR-6738-3p
